# Thyroid hormone signaling pathway

Organism: Mus musculus
Source: miEAA, KEGG mature

microRNAs (233):
mmu-miR-384-3p, mmu-miR-323-5p, mmu-miR-199a-3p, mmu-miR-1936, mmu-let-7c-5p, mmu-miR-3074-2-3p, mmu-miR-26a-5p, mmu-miR-107-3p, mmu-miR-466c-3p, mmu-miR-20b-5p, mmu-miR-466n-5p, mmu-miR-1927, mmu-miR-377-3p, mmu-miR-129-1-3p, mmu-miR-466n-3p, mmu-miR-199a-5p, mmu-miR-465a-5p, mmu-miR-694, mmu-miR-680, mmu-miR-24-3p, mmu-miR-181c-5p, mmu-miR-324-3p, mmu-miR-136-5p, mmu-miR-205-5p, mmu-miR-466m-3p,
mmu-miR-467f, mmu-miR-99b-5p, mmu-miR-101a-3p, mmu-miR-541-5p, mmu-miR-150-5p, mmu-miR-203-3p, mmu-miR-1907, mmu-miR-466i-3p, mmu-miR-3110-5p, mmu-miR-692, mmu-miR-324-5p, mmu-miR-301b-3p, mmu-miR-690, mmu-miR-1971, mmu-miR-214-3p, mmu-miR-31-5p, mmu-miR-206-3p, mmu-miR-669b-5p, mmu-miR-298-5p, mmu-miR-876-5p, mmu-miR-362-5p, mmu-miR-344f-3p, mmu-miR-500-3p, mmu-miR-297a-5p, mmu-miR-34a-3p,
mmu-miR-210-3p, mmu-miR-669c-3p, mmu-miR-1929-5p, mmu-miR-17-3p, mmu-miR-29b-3p, mmu-miR-5110, mmu-miR-712-5p, mmu-miR-144-3p, mmu-miR-449a-5p, mmu-miR-3089-5p, mmu-miR-1190, mmu-miR-410-3p, mmu-miR-3065-5p, mmu-miR-200a-3p, mmu-let-7b-5p, mmu-miR-106a-5p, mmu-miR-878-5p, mmu-miR-185-5p, mmu-miR-669o-3p, mmu-miR-182-5p, mmu-miR-188-5p, mmu-miR-122-5p, mmu-miR-148a-3p, mmu-miR-329-3p, mmu-miR-148b-3p,
mmu-miR-9-5p, mmu-miR-664-3p, mmu-miR-23a-3p, mmu-miR-208a-3p, mmu-miR-370-3p, mmu-miR-3082-3p, mmu-miR-34a-5p, mmu-miR-7a-2-3p, mmu-miR-590-3p, mmu-miR-20a-5p, mmu-miR-344e-3p, mmu-miR-351-5p, mmu-miR-155-5p, mmu-miR-669f-3p, mmu-miR-677-5p, mmu-miR-302a-3p, mmu-miR-3057-3p, mmu-miR-15a-5p, mmu-miR-381-3p, mmu-miR-208b-3p, mmu-miR-30a-5p, mmu-miR-741-3p, mmu-miR-297b-3p, mmu-miR-17-5p, mmu-miR-19b-3p,
mmu-miR-758-3p, mmu-miR-146b-5p, mmu-miR-132-3p, mmu-miR-3097-3p, mmu-miR-1950, mmu-miR-223-3p, mmu-miR-875-5p, mmu-miR-129-2-3p, mmu-miR-27a-5p, mmu-miR-466e-3p, mmu-miR-126a-3p, mmu-miR-216a-5p, mmu-miR-181a-5p, mmu-miR-666-3p, mmu-miR-30e-5p, mmu-miR-717, mmu-miR-466k, mmu-miR-126a-5p, mmu-miR-449c-5p, mmu-miR-362-3p, mmu-miR-1906, mmu-miR-539-3p, mmu-miR-124-3p, mmu-miR-466h-5p, mmu-miR-466l-5p,
mmu-miR-143-3p, mmu-miR-5125, mmu-miR-133a-3p, mmu-miR-486a-5p, mmu-miR-106b-5p, mmu-miR-709, mmu-miR-125b-1-3p, mmu-miR-340-5p, mmu-miR-152-3p, mmu-miR-3470a, mmu-miR-181b-5p, mmu-miR-697, mmu-miR-1894-5p, mmu-miR-380-3p, mmu-miR-466f-3p, mmu-miR-466d-5p, mmu-miR-883a-5p, mmu-miR-1188-5p, mmu-miR-1896, mmu-miR-146a-5p, mmu-miR-1960, mmu-miR-3086-3p, mmu-miR-466o-3p, mmu-miR-3102-3p, mmu-miR-669m-3p,
mmu-miR-344-3p, mmu-miR-139-5p, mmu-miR-669a-3-3p, mmu-miR-27a-3p, mmu-miR-7b-5p, mmu-miR-1195, mmu-miR-203-5p, mmu-miR-322-5p, mmu-miR-7a-1-3p, mmu-miR-190a-5p, mmu-miR-3102-5p, mmu-miR-546, mmu-miR-669m-5p, mmu-miR-425-5p, mmu-miR-1898, mmu-miR-451a, mmu-miR-742-3p, mmu-miR-1264-3p, mmu-miR-1897-5p, mmu-miR-466b-3p, mmu-miR-15b-5p, mmu-miR-465b-5p, mmu-miR-449b, mmu-miR-495-3p, mmu-miR-497a-5p,
mmu-miR-882, mmu-miR-34b-5p, mmu-miR-761, mmu-miR-3473c, mmu-miR-101b-3p, mmu-miR-181d-5p, mmu-miR-466l-3p, mmu-miR-501-3p, mmu-miR-1981-5p, mmu-miR-181c-3p, mmu-miR-466a-3p, mmu-miR-466j, mmu-miR-16-5p, mmu-miR-34c-5p, mmu-miR-1a-3p, mmu-miR-3085-3p, mmu-miR-129-5p, mmu-miR-138-5p, mmu-miR-195a-5p, mmu-miR-149-5p, mmu-miR-344d-3p, mmu-miR-29b-1-5p, mmu-miR-873a-5p, mmu-miR-145a-5p, mmu-miR-342-5p,
mmu-miR-466q, mmu-miR-151-5p, mmu-miR-669a-3p, mmu-miR-208a-5p, mmu-miR-345-3p, mmu-miR-335-3p, mmu-miR-3473a, mmu-miR-465c-5p, mmu-miR-5101, mmu-miR-29c-3p, mmu-miR-1968-5p, mmu-miR-467g, mmu-miR-103-3p, mmu-miR-499-5p, mmu-miR-344b-3p, mmu-miR-466m-5p, mmu-miR-7a-5p, mmu-miR-1b-5p, mmu-miR-3064-5p, mmu-miR-466i-5p, mmu-miR-146a-3p, mmu-miR-378a-3p, mmu-miR-466p-3p, mmu-miR-188-3p, mmu-miR-1192,
mmu-miR-1930-5p, mmu-miR-125a-5p, mmu-miR-30c-5p, mmu-miR-466d-3p, mmu-miR-3095-5p, mmu-miR-125b-5p, mmu-miR-669g, mmu-miR-434-3p
